Disease: periventricular nodular heterotopia 9
Species: Rattus norvegicus
Database: Alliance of Genome Resources disease annotations
Description: A periventricular nodular heterotopia characterized as a malformation of cortical development that has material basis in heterozygous mutation in the MAP1B gene on chromosome 5q13.
Identifier: DOID:0061246
Synonyms: PVNH9
Parent terms: is a periventricular nodular heterotopia; is a autosomal dominant disease
Evidence codes: IEA electronic annotation

Associated genes (1):
- Map1b (microtubule-associated protein 1B): implicated via orthology, IEA based on MAP1B (Hsa)
